Curated Gene Ontology annotations of one organism
Evidence codes: ISS sequence or structural similarity

mitochondrial inner membrane (cellular component, GO:0005743)
- MT-CYB (Cytochrome b): located in, ISS

Organism: Alcelaphus buselaphus
